Organism: Drosophila melanogaster
Source: Alliance of Genome Resources curated wild-type expression

Genes expressed here (8):
- Cp36 (Chorion protein 36): (adult stage, RNA in situ) PMID:24109603; (oogenesis stage S10B, RNA in situ) PMID:24109603; 1 more
- Cp38 (Chorion protein 38): (oogenesis stage S11, RNA in situ) PMID:24109603; (adult stage, RNA in situ) PMID:24109603; 1 more
- Cp7Fa (Chorion protein a at 7F): (adult stage, RNA in situ) PMID:24109603; (oogenesis stage S12, RNA in situ) PMID:24109603; 1 more
- Cp7Fc (Chorion protein c at 7F): (oogenesis stage S10B, RNA in situ) PMID:24109603; (oogenesis stage S11, RNA in situ) PMID:24109603; 1 more
- ed (echinoid): (oogenesis, immunohistochemistry) PMID:23972992; (adult stage, immunohistochemistry) PMID:23972992
- kug (kugelei): (oogenesis stage S10A, RNA in situ) PMID:18817893
- rho (rhomboid): (oogenesis stage S11, in situ reporter) PMID:17360774; (oogenesis stage S11, in situ reporter) PMID:23545328; 28 more
- shg (shotgun): (oogenesis stage S12, RNA in situ) PMID:18817893; (oogenesis stage S10B, RNA in situ) PMID:18817893; 1 more

Structure: floor cell
A dorsal appendage forming follicle cell that forms the floor of the cellular tube encircling the developing dorsal appendages. These cells are initially located in two bilaterally symmetric domains in the dorso-anterior of the oocyte associated follicular epithelium, located immediately posterior to the centripetally migrating follicle cells and lateral of the dorsal midline. Each domain consists of a single cell width arc that borders the roof cell domain on its anterior and dorsal sides. During elongation and sealing of the dorsal appendage forming cellular tube, the two sides of each floor cell domain extend beneath the roof cells and meet to form a seam.
Identifier: FBbt:00046037
Synonyms: floor-forming cell
Parent terms: is a dorsal appendage forming follicle cell
